Organism: Xenopus tropicalis
Source: Alliance of Genome Resources disease annotations
Evidence codes: IEA electronic annotation

Associated genes (17):
- abca3 (ATP binding cassette subfamily A member 3): implicated via orthology, IEA based on ABCA3 (Hsa)
- ccl5 (chemokine (C-C motif) ligand 5): marker via orthology, IEA based on CCL5 (Hsa)
- gc (group-specific component (vitamin D binding protein)): marker via orthology, IEA based on GC (Hsa)
- ghrh (growth hormone releasing hormone): marker via orthology, IEA based on Ghrh (Rno)
- il10 (interleukin 10): implicated via orthology, IEA based on IL10 (Hsa)
- il18 (interleukin 18 gene 1): marker via orthology, IEA based on IL18 (Hsa)
- il9 (interleukin 9): marker via orthology, IEA based on IL9 (Hsa)
- kcnj16 (potassium inwardly rectifying channel subfamily J member 16): implicated via orthology, IEA based on Kcnj16 (Rno)
- lep (leptin): marker via orthology, IEA based on LEP (Hsa)
- LOC100490385 (glutathione S-transferase P 1): implicated via orthology, IEA based on GSTP1 (Hsa)
- LOC100496716 (interleukin-18): marker via orthology, IEA based on IL18 (Hsa)
- LOC101730710 (glutathione S-transferase P 1): implicated via orthology, IEA based on GSTP1 (Hsa)
- mbl2 (mannose binding lectin 2): implicated via orthology, IEA based on MBL2 (Hsa)
- mmp1 (matrix metallopeptidase 1): implicated via orthology, IEA based on MMP1 (Hsa)
- nup188 (nucleoporin 188kDa): implicated via orthology, IEA based on NUP188 (Hsa)
- phox2b (paired like homeobox 2B): implicated via orthology, IEA based on PHOX2B (Hsa)
- sftpb (surfactant, pulmonary-associated protein B): implicated via orthology, IEA based on SFTPB (Hsa)

Further genes annotated to more specific terms (107):
lbx1 dctn1 LOC100490663 cxcl2 LOC100491968 gls c5 sod1 ralgapa1 pdpn cat.3 mmp9.2 LOC100497762 agt scnn1a sgms1 thbd lta fxr1 clcn6 serpina3 mfn1 ripk3l nkx2-1 LOC108646250
ambp muc1 cat lpcat1 hspa4 mylk bdnf cxcl9 tnf scnn1b ada ripk3l.2 cxcl10 tardbp bpil LOC101734099 LOC100494743 sftpa dnajb1 bpi5 sod2 col2a1 myo1h vegfb XB5745823
alox5 nos2 c3ar1 nos3 ighmbp2 wdr19 tnnc2 epas1 ada.2 bpi LOC100497748 dnajb13 cxcl8b.2 ttn atad3a ramp2 adcy9 LOC100497914 hmox1 il1b tnfrsf1a f3 pla2g2d sftpa1 myod1
c5ar1 c3 cxcl8a.2 hbg2 hbe1 tlx3 sftpc ttc21b LOC101735171 dnajb5 LOC100494903 serpine1 ndst1 vegfa adrb2 gls2 hbe1.2 erf tbxa2r LOC100492966 cat.2 LOC108644500 XB5952892 cxcl8a LOC100492134
LOC100496055 npsr1 LOC105946938 tgfb1 LOC100495918 dnajb4 edn1

Disease: respiratory failure
A lung disease characterized by inadequate gas exchange by the respiratory system.
Identifier: DOID:11162
Synonyms: acute and chronic respiratory failure; acute-on-chronic respiratory failure; Respiratory Depression; Respiratory Insufficiency; respiratory insufficiency/failure; ventilatory depression
Parent terms: is a lung disease; is a Respiration Disorders
Child terms with annotated genes: neuronal ceroid lipofuscinosis 15 (1); congenital myopathy 9A (1); congenital myopathy 17 (1); congenital myopathy 21 (4); neonatal lethal pontocerebellar hypoplasia, hypotonia, and respiratory insufficiency syndrome (1); asphyxiating thoracic dystrophy 4 (1); asphyxiating thoracic dystrophy 5 (1); myofibrillar myopathy 9 (1); neonatal respiratory failure (5); adult respiratory distress syndrome (64); pulmonary edema (13); newborn respiratory distress syndrome (29); Hypoventilation (7)
